Organism: Xenopus tropicalis
Source: Alliance of Genome Resources disease annotations
Evidence codes: IEA electronic annotation

Associated genes (1):
- mtrr (5-methyltetrahydrofolate-homocysteine methyltransferase reductase): implicated via orthology, IEA based on MTRR (Hsa)

Disease: homocystinuria-megaloblastic anemia cblE type
An amino acid metabolic disorder characterized by failure of cells to incorporate methyltetrahydrofolate into methionine and somewhat variable features that include delayed psychomotor development, hypotonia, megaloblastic anemia, homocystinuria, and hypomethioninemia that has material basis in homozygous or compound heterozygous mutation in the MTRR gene on chromosome 5p15.31.
Identifier: DOID:0112255
Synonyms: functional methionine synthase deficiency type cblE; HMAE; HOMOCYSTINURIA-MEGALOBLASTIC ANEMIA, cblE COMPLEMENTATION TYPE; homocystinuria-megaloblastic anemia due to defect in cobalamin metabolism, cblE complementation type; Methylcobalamin Deficiency, CblE Type; Vitamin B12-Responsive Homocystinuria, CblE Type
Parent terms: is a autosomal recessive disease; is a Homocystinuria-Megaloblastic Anemia
